Organism: Mus musculus
Source: Alliance of Genome Resources disease annotations
Evidence codes: IEA electronic annotation; TAS traceable author statement

Associated genes (1):
- Chrnb2 (cholinergic receptor nicotinic beta 2 subunit): implicated, TAS (Chrnb2<tm1.1Cont>) PMID:20603624; TAS (Tg(tetO-Chrnb2*V287L)H3Gica) PMID:19153075 | implicated via orthology, IEA based on CHRNB2 (Hsa)

Disease: autosomal dominant nocturnal frontal lobe epilepsy 3
An autosomal dominant nocturnal frontal lobe epilepsy that has material basis in heterozygous mutation in the CHRNB2 gene on chromosome 1q21.
Identifier: DOID:0060684
Synonyms: ENFL3; EPILEPSY, NOCTURNAL FRONTAL LOBE, TYPE 3; nocturnal frontal lobe epilepsy 3
Parent terms: is a autosomal dominant nocturnal frontal lobe epilepsy
